Organism: Homo sapiens
Source: Harmonizome dataset PhosphoSitePlus Substrates of Kinases
Set type: kinase
Association: substrate-kinase associations from low-throughput or high-throughput phosphoproteomics data
Measurement: association by data aggregation

Genes (4):
CLSPN, MCM2, PSIP1, RAD18

Gene list: CDC7
cell division cycle 7. This gene encodes a cell division cycle protein with kinase activity that is critical for the G1/S transition. The yeast homolog is also essential for initiation of DNA replication as cell division occurs. Overexpression of this gene product may be associated with neoplastic transformation for some tumors. Multiple alternatively spliced transcript variants that encode the same protein have been detected. [provided by RefSeq, Aug 2008] (NCBI Entrez Gene Database, 8317)
Link: http://www.ncbi.nlm.nih.gov/gene/8317
